# Retrognathia

Organism: Homo sapiens
Source: DisGeNET, all sources
Class: Anatomical Abnormality

Score 0.3 or more (1):
PRRX1

Score 0.1 to 0.3 (187):
ABAT, ACTA1, ACTA2, ACTB, ACTG1, BIN1, ARCN1, ASPH, ATP6V1A, CDC6, COL1A1, COL1A2, COL2A1, COL3A1, COL13A1, COX7B, CREBBP, CTBP1, DHCR24, DVL1, DVL3, EDN1, ELN, EP300, ERCC2,
ERCC3, ERF, EYA1, EZH2, FANCB, FBN1, FHL1, FOXE3, FOXE1, FUT8, FZD2, GBA1, GLE1, GTF2E2, HBA1, HBA2, HCCS, HSD17B4, IGBP1, IGF1R, IGF2, LBR, LMNA, LOX, SMAD3,
MAT2A, MECP2, MGAT2, MTM1, MYH11, MYLK, NBN, NFIX, NUP88, ORC1, ORC4, PCNT, PLAGL1, PMM2, PRKG1, RARB, RBBP8, RPL5, RPS19, RYR1, SIX1, SKI, SLC3A1, SLC6A9, ABCC8,
TBX1, TCOF1, TGFB2, TGFB3, TGFBR1, TGFBR2, TPM2, TRIO, TTN, WNT5A, RNF113A, MOGS, MFAP5, DGCR6, ESS2, CDC45, LTBP4, ITGA8, EED, AP3D1, CRLF1, TRIP11, ZNHIT3, ADAMTS3, ADAMTS2,
POLR1C, PREPL, CEP135, FRMPD4, ZEB2, ZBTB24, ARNT2, DGCR2, MAMLD1, SF3B4, SPEG, COG5, FARS2, POLR3A, KPTN, CEP152, EMC1, SUZ12, KAT6B, ORC6, DSTYK, POLR1A, SETBP1, AUTS2, TCTN3,
PHGDH, FOXP1, INTU, ANKRD11, SLC25A24, PSAT1, NSDHL, GMNN, POLR1D, RSRC1, OTUD6B, BCL11A, DGCR8, PRMT7, PUS7, NDUFB11, MAGEL2, BNC2, TMEM70, ASXL2, CCDC88A, MBD5, CPAP, HDAC8, ZC4H2,
KLHL7, MRPS22, FAM20C, HYMAI, WDR35, PIEZO2, SMOC1, NSD1, FTO, FAT4, ALG9, CDT1, LAS1L, TMEM107, UBE3B, ATPAF2, COG7, DIS3L2, MPLKIP, AMER1, CCBE1, SIX5, LGI4, ASXL1, ARID2,
IBA57, HYLS1, NALCN, UNC80, RSPO2, CTU2, KIF7, MYMK, GTF2H5, ALG11, CRPPA, RNU4ATAC

Score below 0.1, mostly text-mined (3):
- ATR (ATR checkpoint kinase)
- MYH3 (myosin heavy chain 3)
- MYH8 (myosin heavy chain 8)

UMLS: C3494422
